GO term: DNA 5'-adenosine monophosphate hydrolase activity
Species: Macaca mulatta
Database: Gene Ontology annotations
Description: Catalysis of the reactions: a 5'-end adenosine-5'-diphospho-5'-2'-deoxyribonucleoside-DNA + H2O = a 5'-end 5'-phospho-2'-deoxyribonucleoside-DNA + AMP + 2 H+; and: a 5'-end adenosine-5'-diphospho-5'-ribonucleoside-2'-deoxyribonucleotide-DNA + H2O = a 5'-end 5'-phospho-ribonucleoside-2'-deoxyribonucleotide-DNA + AMP + 2 H+. Nucleophilic release of a covalently linked adenylate residue from a DNA strand, leaving a 5' phosphate terminus.
Identifier: GO:0033699
Synonyms: DNA 5'-adenylate hydrolase activity
Parent terms: is a pyrophosphatase activity
Aspect: molecular function
Evidence codes: IBA biological aspect of ancestor; IEA electronic annotation

Genes annotated directly (1):
- APTX (aprataxin): enables, IEA; IBA
